Relations of Homo sapiens MRPL55 in curated interaction databases, through Pathway Commons

MRPL55 interacts with AARS2 (BioGRID) [PMID 34079125]; ACAD9 (BioGRID) [PMID 32877691]; ATAD3A (IntAct) [PMID 22453275]; AUH (BioGRID) [PMID 32877691]; AURKAIP1 (IntAct) [PMID 32737313]; BAG6 (IntAct/BioGRID) [PMID 26496610]; C1QBP (BioGRID) [PMID 32877691]; CBX4 (IntAct/BioGRID) [PMID 26496610]; CHCHD1 (IntAct) [PMID 32737313]; CHORDC1 (IntAct/BioGRID) [PMID 26496610]; CLPP (BioGRID) [PMID 31056398, 32628020]; CS (BioGRID) [PMID 32877691]; DAP3 (IntAct) [PMID 32737313]; FAHD1 (BioGRID) [PMID 33961781]; FLOT1 (BioGRID) [PMID 22939629]; FZR1 (BioGRID) [PMID 33306668]; GADD45GIP1 (IntAct/BioGRID) [PMID 28892042, 32737313, 33961781]; GATD3 (BioGRID) [PMID 32877691]; GFM1 (IntAct/BioGRID) [PMID 32737313, 32877691]; H1-7 (BioGRID) [PMID 33961781]; HINT2 (BioGRID) [PMID 32877691]; HMGN5 (BioGRID) [PMID 35831314]; HNRNPD (IntAct/BioGRID) [PMID 26496610]; HNRNPDL (BioGRID) [PMID 26186194]; HNRNPM (BioGRID) [PMID 22939629].
MRPL55 interacts with HNRNPU (BioGRID) [PMID 33961781]; ILF2 (BioGRID) [PMID 22939629]; ILF3 (BioGRID) [PMID 22939629]; IMMP2L (IntAct/BioGRID) [PMID 31617661]; LIN28A (BioGRID) [PMID 33961781]; LTN1 (BioGRID) [PMID 29540532]; MAFB (BioGRID) [PMID 31822558]; MALSU1 (IntAct/BioGRID) [PMID 28892042, 33961781]; MAPT (IntAct) [PMID 35063084]; MDH2 (BioGRID) [PMID 32877691]; MEPCE (BioGRID) [PMID 29845934]; METTL15 (BioGRID) [PMID 32877691]; METTL17 (BioGRID) [PMID 32877691]; MGST3 (IntAct) [PMID 29568061]; MIEF1 (IntAct) [PMID 28892042]; MRM1 (BioGRID) [PMID 29568061]; MRPL10 (IntAct/BioGRID) [PMID 28514442, 28892042, 32737313, 33961781]; MRPL11 (IntAct/BioGRID) [PMID 28892042, 32737313, 32877691]; MRPL12 (IntAct/BioGRID) [PMID 28514442, 32737313, 33961781]; MRPL13 (IntAct/BioGRID) [PMID 22939629, 28892042, 32737313, 33961781]; MRPL14 (IntAct) [PMID 28892042, 32737313]; MRPL15 (IntAct/BioGRID) [PMID 22939629, 28892042, 32737313]; MRPL16 (IntAct) [PMID 28892042, 32737313]; MRPL17 (IntAct) [PMID 28892042, 32737313]; MRPL18 (IntAct/BioGRID) [PMID 28892042, 33961781].
MRPL55 interacts with MRPL19 (IntAct) [PMID 28892042, 32737313]; MRPL2 (IntAct/BioGRID) [PMID 28892042, 32737313, 33961781]; MRPL20 (IntAct) [PMID 28892042, 32737313]; MRPL21 (IntAct) [PMID 28892042, 32737313]; MRPL22 (IntAct) [PMID 28892042]; MRPL23 (IntAct/BioGRID) [PMID 22939629, 28892042, 32737313]; MRPL24 (IntAct) [PMID 28892042, 32737313]; MRPL27 (IntAct/BioGRID) [PMID 28892042, 32737313, 33961781]; MRPL28 (IntAct/BioGRID) [PMID 26186194, 28514442, 28892042, 32737313, 33961781]; MRPL3 (IntAct/BioGRID) [PMID 22939629, 28892042, 32737313]; MRPL30 (IntAct/BioGRID) [PMID 28892042, 32737313, 33961781]; MRPL32 (IntAct/BioGRID) [PMID 22939629, 28892042, 32737313]; MRPL33 (IntAct) [PMID 28892042, 32737313]; MRPL34 (IntAct) [PMID 28892042, 32737313]; MRPL35 (IntAct/BioGRID) [PMID 28514442, 28892042, 32737313]; MRPL36 (IntAct) [PMID 28892042, 32737313]; MRPL37 (IntAct/BioGRID) [PMID 26186194, 28514442, 28892042, 32737313, 33961781]; MRPL38 (IntAct) [PMID 28892042, 32737313]; MRPL39 (IntAct/BioGRID) [PMID 22939629, 26186194, 28514442, 28892042, 32737313, 33961781]; MRPL4 (IntAct/BioGRID) [PMID 26186194, 28514442, 28892042, 32737313, 33961781]; MRPL40 (IntAct/BioGRID) [PMID 26344197, 28892042, 32737313]; MRPL41 (IntAct/BioGRID) [PMID 22939629, 28514442, 28892042, 32737313, 33961781]; MRPL42 (IntAct/BioGRID) [PMID 28514442, 28892042, 32737313, 33961781]; MRPL43 (IntAct) [PMID 28892042, 32737313]; MRPL44 (IntAct) [PMID 28892042, 32737313].
MRPL55 interacts with MRPL45 (IntAct) [PMID 28892042, 32737313]; MRPL46 (IntAct/BioGRID) [PMID 26186194, 26344197, 28514442, 28892042, 32737313, 33961781 and 1 more]; MRPL47 (IntAct/BioGRID) [PMID 26186194, 28514442, 28892042, 32737313, 33961781]; MRPL48 (IntAct/BioGRID) [PMID 26344197, 28892042, 32737313]; MRPL49 (IntAct) [PMID 28892042, 32737313]; MRPL50 (IntAct/BioGRID) [PMID 26496610, 28514442, 28892042, 32737313, 33961781]; MRPL51 (IntAct/BioGRID) [PMID 22939629, 28892042, 32737313, 33961781]; MRPL52 (IntAct/BioGRID) [PMID 22939629, 28892042, 33961781]; MRPL53 (IntAct/BioGRID) [PMID 28892042, 32737313, 33961781]; MRPL54 (IntAct) [PMID 28892042, 32737313]; MRPL57 (IntAct) [PMID 28892042, 32737313]; MRPL58 (IntAct/BioGRID) [PMID 20186120, 22939629, 28892042, 32737313, 32877691]; MRPL9 (IntAct/BioGRID) [PMID 22939629, 28892042, 32737313]; MRPS10 (IntAct) [PMID 32737313]; MRPS11 (IntAct) [PMID 32737313]; MRPS12 (IntAct/BioGRID) [PMID 32737313, 32877691]; MRPS14 (IntAct) [PMID 32737313]; MRPS15 (IntAct) [PMID 32737313]; MRPS16 (IntAct) [PMID 32737313]; MRPS17 (IntAct) [PMID 32737313]; MRPS18A (IntAct/BioGRID) [PMID 28892042, 32737313, 33961781]; MRPS18B (IntAct) [PMID 32737313]; MRPS18C (IntAct) [PMID 32737313]; MRPS2 (IntAct) [PMID 32737313]; MRPS21 (IntAct) [PMID 32737313].
MRPL55 interacts with MRPS22 (IntAct) [PMID 32737313]; MRPS23 (IntAct) [PMID 32737313]; MRPS24 (IntAct) [PMID 32737313]; MRPS25 (IntAct) [PMID 32737313]; MRPS26 (IntAct/BioGRID) [PMID 32737313, 32877691]; MRPS27 (IntAct) [PMID 32737313]; MRPS28 (IntAct) [PMID 32737313]; MRPS30 (IntAct/BioGRID) [PMID 26186194, 28514442, 28892042, 32737313, 33961781]; MRPS31 (IntAct) [PMID 32737313]; MRPS33 (IntAct) [PMID 32737313]; MRPS34 (IntAct) [PMID 32737313]; MRPS35 (IntAct) [PMID 32737313]; MRPS5 (IntAct) [PMID 32737313]; MRPS6 (IntAct) [PMID 32737313]; MRPS7 (IntAct) [PMID 32737313]; MRPS9 (IntAct/BioGRID) [PMID 22939629, 32737313]; MRRF (BioGRID) [PMID 32877691]; MTERF3 (BioGRID) [PMID 32877691]; MTG2 (BioGRID) [PMID 32877691]; MTIF2 (BioGRID) [PMID 32877691]; MTIF3 (BioGRID) [PMID 32877691]; MTRES1 (BioGRID) [PMID 32877691]; MTRF1 (BioGRID) [PMID 32877691]; MTRF1L (BioGRID) [PMID 32877691]; MTRFR (BioGRID) [PMID 32877691].
MRPL55 interacts with MYC (BioGRID) [PMID 35013218]; MYCN (BioGRID) [PMID 35013218]; MYO1C (IntAct/BioGRID) [PMID 26496610]; NDUFAB1 (IntAct) [PMID 28892042]; PARD6B (IntAct/BioGRID) [PMID 26496610]; PHKA1 (BioGRID) [PMID 35831314]; PLK1 (IntAct/BioGRID) [PMID 26496610]; PMPCA (BioGRID) [PMID 32877691]; PMPCB (BioGRID) [PMID 32877691]; PRKCZ (BioGRID) [PMID 29491746]; PTCD3 (IntAct) [PMID 32737313]; RAB5C (IntAct/BioGRID) [PMID 26496610]; RAF1 (BioGRID) [PMID 36244648]; RBMS2 (BioGRID) [PMID 33961781]; RBMS3 (BioGRID) [PMID 26186194, 33961781]; RECQL4 (BioGRID) [PMID 29229926]; RHOG (BioGRID) [PMID 31871319]; RICTOR (BioGRID) [PMID 35973513]; RPL10 (BioGRID) [PMID 33961781]; RPL13 (IntAct/BioGRID) [PMID 26186194, 28514442, 33961781]; RPL13A (BioGRID) [PMID 33961781]; RPL17 (BioGRID) [PMID 33961781]; RPL19 (BioGRID) [PMID 33961781]; RPL23A (BioGRID) [PMID 33961781]; RPL27A (BioGRID) [PMID 33961781].
MRPL55 interacts with RPL35 (BioGRID) [PMID 33961781]; RPL37 (BioGRID) [PMID 33961781]; RPL4 (BioGRID) [PMID 33961781]; RPS23 (BioGRID) [PMID 22939629]; RPS8 (BioGRID) [PMID 33961781]; RPUSD4 (BioGRID) [PMID 32877691]; SLIRP (BioGRID) [PMID 32877691]; SNRNP70 (BioGRID) [PMID 29802200]; SORT1 (IntAct/BioGRID) [PMID 26496610]; SRSF3 (BioGRID) [PMID 33961781]; SRSF4 (BioGRID) [PMID 33961781]; SRSF7 (BioGRID) [PMID 33961781]; SSBP1 (BioGRID) [PMID 32877691]; TACO1 (BioGRID) [PMID 32877691]; TBRG4 (BioGRID) [PMID 32877691]; TFAM (BioGRID) [PMID 32877691]; TNK2 (IntAct/BioGRID) [PMID 31980649]; TOMM40 (BioGRID) [PMID 22939629]; TOP3B (BioGRID) [PMID 35748872]; TRUB2 (BioGRID) [PMID 32877691]; TSFM (BioGRID) [PMID 32877691]; UGGT1 (IntAct/BioGRID) [PMID 26496610]; VWA8 (BioGRID) [PMID 32877691]; YBX2 (BioGRID) [PMID 33961781]; ZRANB1 (BioGRID) [PMID 35944360].
MRPL55 is in a complex with DAP3 (CORUM) [PMID 14681386]; GADD45GIP1 (IntAct) [PMID 14681455, 25838379, 26789594, 27023846]; KGD4 (CORUM) [PMID 14681386]; LACTB (CORUM) [PMID 14681386]; MRPL1 (IntAct/CORUM) [PMID 14681386, 14681455, 25838379, 26789594, 27023846]; MRPL10 (IntAct/CORUM) [PMID 14681386, 14681455, 25838379, 26789594, 27023846]; MRPL11 (IntAct/CORUM) [PMID 14681386, 14681455, 25838379, 26789594, 27023846]; MRPL12 (IntAct/CORUM) [PMID 14681386, 14681455, 25838379, 26789594, 27023846]; MRPL13 (IntAct/CORUM) [PMID 14681386, 14681455, 25838379, 26789594, 27023846]; MRPL14 (IntAct/CORUM) [PMID 14681386, 14681455, 25838379, 26789594, 27023846]; MRPL15 (IntAct/CORUM) [PMID 14681386, 14681455, 25838379, 26789594, 27023846]; MRPL16 (IntAct/CORUM) [PMID 14681386, 14681455, 25838379, 26789594, 27023846]; MRPL17 (IntAct/CORUM) [PMID 14681386, 14681455, 25838379, 26789594, 27023846]; MRPL18 (IntAct/CORUM) [PMID 14681386, 14681455, 25838379, 26789594, 27023846]; MRPL19 (IntAct/CORUM) [PMID 14681386, 14681455, 25838379, 26789594, 27023846]; MRPL2 (IntAct/CORUM) [PMID 14681386, 14681455, 25838379, 26789594, 27023846]; MRPL20 (IntAct/CORUM) [PMID 14681386, 14681455, 25838379, 26789594, 27023846]; MRPL21 (IntAct/CORUM) [PMID 14681386, 14681455, 25838379, 26789594, 27023846]; MRPL22 (IntAct/CORUM) [PMID 14681386, 14681455, 25838379, 26789594, 27023846]; MRPL23 (IntAct/CORUM) [PMID 14681386, 14681455, 25838379, 26789594, 27023846]; MRPL24 (IntAct/CORUM) [PMID 14681386, 14681455, 25838379, 26789594, 27023846]; MRPL27 (IntAct/CORUM) [PMID 14681386, 14681455, 25838379, 26789594, 27023846]; MRPL28 (IntAct/CORUM) [PMID 14681386, 14681455, 25838379, 26789594, 27023846]; MRPL3 (IntAct/CORUM) [PMID 14681386, 14681455, 25838379, 26789594, 27023846]; MRPL30 (IntAct/CORUM) [PMID 14681386, 14681455, 25838379, 26789594, 27023846].
MRPL55 is in a complex with MRPL32 (IntAct/CORUM) [PMID 14681386, 14681455, 25838379, 26789594, 27023846]; MRPL33 (IntAct/CORUM) [PMID 14681386, 14681455, 25838379, 26789594, 27023846]; MRPL34 (IntAct/CORUM) [PMID 14681386, 14681455, 25838379, 26789594, 27023846]; MRPL35 (IntAct/CORUM) [PMID 14681386, 14681455, 25838379, 26789594, 27023846]; MRPL36 (IntAct/CORUM) [PMID 14681386, 14681455, 25838379, 26789594, 27023846]; MRPL37 (IntAct/CORUM) [PMID 14681386, 14681455, 25838379, 26789594, 27023846]; MRPL38 (IntAct/CORUM) [PMID 14681386, 14681455, 25838379, 26789594, 27023846]; MRPL39 (IntAct/CORUM) [PMID 14681386, 14681455, 25838379, 26789594, 27023846]; MRPL4 (IntAct/CORUM) [PMID 14681386, 14681455, 25838379, 26789594, 27023846]; MRPL40 (IntAct/CORUM) [PMID 14681386, 14681455, 25838379, 26789594, 27023846]; MRPL41 (IntAct/CORUM) [PMID 14681386, 14681455, 25838379, 26789594, 27023846]; MRPL42 (IntAct/CORUM) [PMID 14681386, 14681455, 25838379, 26789594, 27023846]; MRPL43 (IntAct/CORUM) [PMID 14681386, 14681455, 25838379, 26789594, 27023846]; MRPL44 (IntAct/CORUM) [PMID 14681386, 14681455, 25838379, 26789594, 27023846]; MRPL45 (IntAct/CORUM) [PMID 14681386, 14681455, 25838379, 26789594, 27023846]; MRPL46 (IntAct/CORUM) [PMID 14681386, 14681455, 25838379, 26789594, 27023846]; MRPL47 (IntAct/CORUM) [PMID 14681386, 14681455, 25838379, 26789594, 27023846]; MRPL48 (IntAct/CORUM) [PMID 14681386, 14681455, 25838379, 26789594, 27023846]; MRPL49 (IntAct/CORUM) [PMID 14681386, 14681455, 25838379, 26789594, 27023846]; MRPL50 (IntAct/CORUM) [PMID 14681386, 14681455, 25838379, 26789594, 27023846]; MRPL51 (IntAct/CORUM) [PMID 14681386, 14681455, 25838379, 26789594, 27023846]; MRPL52 (IntAct/CORUM) [PMID 14681386, 14681455, 25838379, 26789594, 27023846]; MRPL53 (IntAct/CORUM) [PMID 14681386, 14681455, 25838379, 26789594, 27023846]; MRPL54 (IntAct/CORUM) [PMID 14681386, 14681455, 25838379, 26789594, 27023846]; MRPL57 (IntAct) [PMID 14681455, 25838379, 26789594, 27023846].
MRPL55 is in a complex with MRPL58 (IntAct) [PMID 14681455, 25838379, 26789594, 27023846]; MRPL9 (IntAct/CORUM) [PMID 14681386, 14681455, 25838379, 26789594, 27023846]; MRPS10 (CORUM) [PMID 14681386]; MRPS11 (CORUM) [PMID 14681386]; MRPS12 (CORUM) [PMID 14681386]; MRPS14 (CORUM) [PMID 14681386]; MRPS15 (CORUM) [PMID 14681386]; MRPS16 (CORUM) [PMID 14681386]; MRPS17 (CORUM) [PMID 14681386]; MRPS18A (IntAct/CORUM) [PMID 14681386, 14681455, 25838379, 26789594, 27023846]; MRPS18B (CORUM) [PMID 14681386]; MRPS18C (CORUM) [PMID 14681386]; MRPS2 (CORUM) [PMID 14681386]; MRPS21 (CORUM) [PMID 14681386]; MRPS22 (CORUM) [PMID 14681386]; MRPS23 (CORUM) [PMID 14681386]; MRPS24 (CORUM) [PMID 14681386]; MRPS25 (CORUM) [PMID 14681386]; MRPS26 (CORUM) [PMID 14681386]; MRPS27 (CORUM) [PMID 14681386]; MRPS28 (CORUM) [PMID 14681386]; MRPS30 (IntAct/CORUM) [PMID 14681386, 14681455, 25838379, 26789594, 27023846]; MRPS31 (CORUM) [PMID 14681386]; MRPS33 (CORUM) [PMID 14681386]; MRPS34 (CORUM) [PMID 14681386].
MRPL55 is in a complex with MRPS35 (CORUM) [PMID 14681386]; MRPS5 (CORUM) [PMID 14681386]; MRPS6 (CORUM) [PMID 14681386]; MRPS7 (CORUM) [PMID 14681386]; MRPS9 (CORUM) [PMID 14681386].